# Ackr4

Organism: Mus musculus
Source: miEAA, miRTarBase mature

microRNAs (9):
- mmu-miR-3059-5p
- mmu-miR-377-3p
- mmu-miR-466d-5p
- mmu-miR-466i-5p
- mmu-miR-466k
- mmu-miR-466l-5p
- mmu-miR-466n-5p
- mmu-miR-592-5p
- mmu-miR-669n
